GO term: protease binding
Species: Gallus gallus
Database: Gene Ontology annotations
Description: Binding to a protease or a peptidase.
Identifier: GO:0002020
Parent terms: is a enzyme binding
Child terms with annotated genes: caspase binding (4); ubiquitin-specific protease binding (11)
Aspect: molecular function
Evidence codes: IBA biological aspect of ancestor; IDA direct assay; IEA electronic annotation; IPI physical interaction

Genes annotated directly (5):
- CRADD (CASP2 and RIPK1 domain containing adaptor with death domain): enables, IEA; IBA
- NFRKB (nuclear factor related to kappaB binding protein): enables, IBA; IEA
- OVAL (ovalbumin (SERPINB14)): enables, IPI with UniProtKB:P00760 PMID:15488772
- PTK2 (protein tyrosine kinase 2): enables, IPI with UniProtKB:B6V3H8 PMID:15340073; IPI with CAPN2 PMID:15340073
- SPINK5 (serine peptidase inhibitor, Kazal type 5): enables, IDA PMID:6904299

Genes annotated directly: enables, IEA (46):
A0A8V0ZUU8 ADAMTS4 ADRM1 ATP9A BANK1 BCL2 BIN1 BRCA2 CCBE1 CFLAR CHL1 COL1A1 COL1A2 CST7 CSTA F2RL3 F3 FADD FAM20C FAP FN1 FURIN ITGA3 ITGAV ITGB1
ITGB3 KIT LONP2 MIF NTRK2 PCASP1 PINK1 POLG RFFL RNF139 ROCK2 SERPINC1 SERPINF2 SLC2A13 THAP5 THBS1 TNFAIP3 TRIP4 TWNK TYSND1 VWF

Further genes annotated to more specific terms (13):
PARK2, LOC107050103, CLTC, RIOK3, LCOR, SART3, RAD23A, CHMP3, PTEN, PARK7, NHERF4, AMFR, CASP14
